HYDROXYPROGESTERONE
Homo sapiens, Probes & Drugs

Targets (15):
- SLC6A3 (solute carrier family 6 member 3): cellular pActivity 5.21
- MAPT (microtubule associated protein tau): biochemical pActivity 4.9
- MEN1 (menin 1): biochemical pActivity 5.0
- NR3C1 (nuclear receptor subfamily 3 group C member 1): cellular pActivity 7.46
- SERPINA6 (serpin family A member 6): biochemical pActivity 7.74
- ADORA3 (adenosine A3 receptor): cellular pActivity 5.45
- AR (androgen receptor): biochemical pActivity 6.22
- KMT2A (lysine methyltransferase 2A): biochemical pActivity 5.0
- MAPK3 (mitogen-activated protein kinase 3): biochemical pActivity 5.5
- SHBG (sex hormone binding globulin): biochemical pActivity 7.0
- LMNA (lamin A/C): biochemical pActivity 4.92
- BLM (BLM RecQ like helicase): biochemical pActivity 5.3
- NFO: biochemical pActivity 4.2
- PGR (progesterone receptor): biochemical pActivity 8.36
- REP: biochemical pActivity 5.2
